Organism: Homo sapiens
Source: ChEA3 tissue library, adipose
Content: genes co-expressed with the factor in samples of this tissue

Co-expressed genes (300):
ERVW-1, FBXO15, ZNF471, B4GALNT2, SMAD2, ADAM32, CAPS2, TPH2, FGF13, CCDC30, CYP46A1, SHPRH, AKR1B15, CFAP69, TIGD1, MPV17L, FCRL5, ZNF264, BAZ2B, GALR1, CTD-2554C21.2, CCDC169, DDHD1, ZNF493, LPP,
ACSM2A, POTEC, INO80C, ATF7IP, IGFL4, RP11-124L9.2, AGO3, EFHC1, MDM4, KMT2C, RP11-536C10.3, RP11-386I23.1, SPATA6L, RP11-646I6.3, CHD9, RP11-9J18.1, SERPINA10, BLTP1, CHP2, SMG1, ZNF292, SLFN12L, ZNF814, UTRN, EYS,
MTRFR, XRCC2, LHFPL5, ZBTB37, TTC34, KCNV1, EPPIN, DMD, MYLK3, ASB4, ZNF611, NRDE2, TCAF2, GADL1, VPS13C, FMO5, RP11-15J10.8, CCSER1, MYCBP2, SLC22A25, NOTCH2NLA, CSMD3, RP11-454F8.2, AKAP9, BRD10,
CLASP2, RP11-749H20.3, RP11-484L7.2, CYB5R4, ZSCAN30, ZNF670-ZNF695, CFLAR, ZNF782, TRAPPC3L, GLB1L3, ALMS1, HERC1, AC008072.1, BCAS3, ASH1L, PRDM7, EFCAB5, CRYBG3, MAK, NOPCHAP1, PGBD2, ADGB, INO80D, USF3, RDH16,
ZNF208, ZNF280D, FBXL2, PLEKHA5, NFIA, BDP1, C4BPB, HELZ, SYNE2, ZNF708, SZT2, IQCF3, CTCFL, ZNF347, ALG11, MAGI2, ZNF91, PCBD2, VPS13D, ANKRD36B, UGT1A1, ABCA6, ZNF780A, CCDC90B, CCDC122,
RP11-203I2.2, TEX9, POTEI, CEACAM8, ATAD2B, ZNF675, TEX35, STK3, KANSL1L, CPLANE1, EFCAB6, NFX1, LYST, ACSM2B, RBMS3, DIAPH2, RP1-76C18.1, ALPK1, CFL1P1, INTU, MCM9, VPS13B, PHF3, TSPAN19, REL,
DIP2C-AS1, GCSAML, OPRM1, BEST3, PCM1, GPR155, CCDC171, CCDC144A, KIAA2012, ZNF667, HECTD4, KIAA0825, ESR2, BX004987.1, ZC3H6, ZNF141, BRWD1, AP000769.1, NFAT5, NFIB, PDE6A, KANSL1, TSEN2, TULP4, WHAMMP3,
TECRL, FRYL, KMT2A, HSD17B2, DDX3P1, PHC3, ANO2, ARID1B, MBD5, RP11-453N18.1, SMG1P3, HTRA4, MYORG, ANKRD20A19P, KYNU, CLN5, ZNF431, CPN2, CCDC125, TAF8, C12orf60, SPINK9, CARINH, RBM28, ZEB2,
LDHAL6CP, PCDHB13, XRN1, ZNF808, RPS4XP5, TUT4, REDIC1, NF1, RELL1, SCAPER, RP11-455G16.1, PUS7L, DRC8, SMG1P5, ZNF480, SPATA31G1, RP11-188C12.2, SPEF2, SHOC1, FBXL20, CYB5R5, DLEU1, SOX5, ZNF587, UBN2,
PRDM5, RP11-551L14.4, GOLGB1, GAB1, NPIPB4, ZNF442, SYNE3, ELK4, AMN1, ATP10B, SCAI, APLF, AL354822.1, MKLN1, ODF2L, SPDYE16, HTR3B, DYNAP, PDZD9, RIF1, ZNF562, SRD5A1, SULT1C5P, UNC80, FYB2,
CEP350, ZNF470, KDM5A, TMEM236, SLC13A4, CTD-2206N4.4, RREB1, PTPRS, YAF2, MCPH1, ARL17B, ACSBG1, ZNF621, CFAP251, SCART1, CHRM5, PSG3, NBPF19, USP34, SCAF11, PLEKHM3, DNAJB7, PCDH9, KALRN, DPY19L2P2,
LOC100421166, ABCC9, BRAF, THSD7A, C6orf163, LRIG2, ZNF407, SPTLC3, POLR2J3, MKRN5P, CMSS1, COA1, PATE4, CCDC148, KIF1B, SSBP2, GIGYF2, KLRD1, WDPCP, ANKRD12, MAP3K13, TCEANC2, RGR, KMT2E, AK9

Transcription factor: ZNF429 (zinc finger protein 429)
